# G protein-coupled serotonin receptor complex

Organism: Rattus norvegicus
Source: Gene Ontology annotations
Aspect: cellular component
Evidence codes: IEA electronic annotation; ISO sequence orthology

A protein complex that is capable of G protein-coupled serotonin receptor activity.

Genes annotated directly (4):
- Htr1b (5-hydroxytryptamine receptor 1B): part of, ISO
- Htr2a (5-hydroxytryptamine receptor 2A): part of, IEA; ISO
- Htr2b (5-hydroxytryptamine receptor 2B): part of, ISO
- Htr2c (5-hydroxytryptamine receptor 2C): part of, ISO

Identifier: GO:0098666
Synonyms: G-protein coupled serotonin receptor complex
Parent terms: is a signaling receptor complex
